Organism: Homo sapiens
Source: Enrichr library DisGeNET
Set type: genes associated with a disease
Resource: https://www.disgenet.org

Genes (15):
- HILPDA (hypoxia inducible lipid droplet associated)
- PGRMC1 (progesterone receptor membrane component 1)
- PKD1 (polycystin 1, transient receptor potential channel interacting)
- RAPGEF5 (Rap guanine nucleotide exchange factor 5)
- PRKD1 (protein kinase D1)
- PRL (prolactin)
- PKD2L1 (polycystin 2 like 1, transient receptor potential cation channel)
- PKD2 (polycystin 2, transient receptor potential cation channel)
- ANKS6 (ankyrin repeat and sterile alpha motif domain containing 6)
- HGF (hepatocyte growth factor)
- PIP (prolactin induced protein)
- ELOC (elongin C)
- HNF1B (HNF1 homeobox B)
- ALK (ALK receptor tyrosine kinase)
- PRLR (prolactin receptor)

Gene list: cystic disease
